Organism: Danio rerio
Source: Alliance of Genome Resources disease annotations
Evidence codes: IEA electronic annotation

Associated genes (2):
- tp53 (tumor protein p53): implicated via orthology, IEA based on TP53 (Hsa)
- bsg (basigin): marker via orthology, IEA based on BSG (Hsa)

Disease: ovary serous adenocarcinoma
An ovary adenocarcinoma that derives from the lining of a cavity that produces a serum-like fluid (a serous cavity).
Identifier: DOID:5744
Synonyms: malignant ovarian serous tumor; ovarian serous adenocarcinoma
Parent terms: is a serous cystadenocarcinoma; is a ovary adenocarcinoma
